Disease: Protoporphyria, Erythropoietic
Species: Homo sapiens
Database: Comparative Toxicogenomics Database
Identifier: MESH:D046351

Marker or mechanism genes (4):
- AREG (amphiregulin): PMID 19267999
- BTC (betacellulin): PMID 19267999
- EREG (epiregulin): PMID 19267999
- FECH (ferrochelatase): PMID 10464147, 12950064, 15284838, 15793285, 17600043

Therapeutic target genes (1):
- FECH (ferrochelatase): PMID 10464147, 12950064, 15284838, 15793285, 17600043
